Organism: Homo sapiens
Source: Human Reference Atlas ASCT+B tables
Organ: kidney
References: PMID:31249312, PMCID:PMC6597610; https://doi.org/10.1038/s41467-019-10861-2; https://doi.org/10.1172/jci.insight.133267; PMID:31689386; https://doi.org/10.1016/j.devcel.2019.10.005

Gene markers (6):
SLC13A3, SLC22A8, ACSM2A, SLC5A11, SLC34A1, SLC22A6

Cell type: Proximal Tubule Epithelial Cell Segment 2, kidney
Located in: proximal convoluted tubule segment 2
